# hsa-miR-193a-5p

Organism: Homo sapiens
Source: DIANA-TarBase v9

Targets supported by CLASH (1):
ZC3H7B

Targets supported by HITS-CLIP (545):
TEAD2, SF3B1, CDC42, HDLBP, PCDHAC2, IRS1, PIP4P1, DSTYK, MSH6, CASC3, ZNF516, CRIM1, BCL2L11, CKAP5, DNAJC7, GREB1, PLEC, ECHS1, SEMA6B, RAB5A, ITPR3, EEF1G, SCML2, CMTM4, KCTD10,
PCDHAC1, PGM1, DOCK10, PCF11, TTI1, FBXO34, GAPVD1, PTPN9, VAV2, PPP1R3B, MTOR, SENP5, MED13, DIP2B, SEC11C, NUDT22, MAP1LC3B, CREB3L1, JAK2, BCOR, FOXO3, ZC3H13, UBR4, TMEM138, COIL,
THOC2, PRMT5, NFE2L1, ARID1B, DHX30, PPP2R5D, STX16, ATMIN, AMOTL1, TRIP12, SYNE2, ATP1A3, RSPRY1, ITGA8, PXN, EFTUD2, TRA2B, SOS2, TM9SF3, DHX40, MYOM1, GABARAPL1, LAP3, ENSG00000290315, RPS2,
PPP2R5C, FN1, KMT2A, C2CD2, XPO4, CCDC92, ZZZ3, ZZEF1, KRT5, MBNL3, ZNF687, DCAF7, PIK3C3, RPS14, NETO2, NET1, CYP20A1, RMDN3, MRPS15, RPS18, UBE2O, NUFIP2, SETX, PCDHA1, SPTBN2,
SYNGR2, RBBP7, TANC2, HNRNPUL2-BSCL2, FUBP3, WDR47, DENND4C, DCTN6, DST, MLLT10, GSTZ1, GOLM2, SPDL1, TTN, KRT19, SLC10A3, SMCHD1, RRAGC, PFKFB4, PPT2, IREB2, SART3, COQ7, HMCN1, DHX36,
ZFAND3, MPRIP, CDCA8, CASQ2, SETDB1, RNF10, NCBP1, SMC4, MYO1C, LEPROTL1, HDAC4, WDR19, RTF1, MREG, PALLD, EIF5, SRPRA, NCEH1, PEDS1-UBE2V1, WARS2, PDS5B, PSENEN, JADE2, UNKL, NSDHL,
SS18, G3BP1, SPRY4, BCAS3, RAB1B, MMP2, DEPTOR, B3GALNT2, SETD5, NOG, TENT5C, BCL7A, ZNF572, PSMD2, IFFO2, UBQLN2, BIN3, BCAS1, UTP20, RBBP4, NR1D2, RAP2C, LDB1, CENPF, PCDHA8,
SPOUT1, USP24, CEP57, PCDHA2, ENSG00000255508, NPM1, KAT6B, FDFT1, ZFC3H1, ACTB, TUG1, MYL2, PCDHA12, BACE2, RPF2, VWF, ALB, ANKIB1, RIPK2, DYNC1H1, SPIN1, SERPINH1, PHF8, CAD, CORO1C,
HTRA1, PRKDC, RBKS, CHST8, ZFHX3, COX16, SOX9, DDX20, IQGAP1, SPTBN1, EFNA5, KDM6A, HTT, PEDS1, PPP2R1A, TSC22D2, ENO1, APAF1, IL6ST, HNRNPUL2, SOCS7, ZRANB2, KIDINS220, MACROH2A1, MID1,
NUP160, KARS1, ENSG00000289694, HCN2, FGF2, TST, PTPA, CPLANE1, SLU7, SEC23A, EEF2, YIF1A, CARD19, NUDC, USP51, LRP6, ANKRD17, PAIP2, IPO9, ANK2, GDAP2, MLPH, MRPS9, NEB, MSANTD2,
MYO5C, RARS1, TNPO2, MKNK2, ZNF24, RFX7, SMARCC1, DDI2, RAPGEF5, ACTN4, NEDD4L, ZNF644, LIG4, ADAR, SELENON, PSMC2, NBEAL2, HMGA2, ZNF276, SIN3B, ESRRA, GTF3C4, XRCC5, FNDC1, PPFIA1,
MXI1, C6orf62, STX16-NPEPL1, ANAPC7, CDC73, UBA2, PITPNA, CCNT2, ABR, SOAT1, RPS6KL1, NRDC, DOCK9, SPATA2, SMARCA2, IPO5, PCDHA10, ENSG00000286905, GNAI3, SAV1, CHST11, PHC3, CUL5, MPHOSPH9, MET,
TOP2B, PDIA3, LOC122526780, ZBTB4, DNAAF5, REV3L, WDR6, PFN1, RPL7L1, SECISBP2L, PTPRK, ZNF616, RTEL1, TEX10, SRPK1, ACO1, POLR3A, ARNT2, CPD, NLN, MARCHF6, GPSM2, TBCD, SEC24B, CIRSR,
TRIM37, RET, CD47, CMIP, HMGCS1, LUZP1, ACTR2, TIPARP, PALS2, TNIP2, CST3, TRAM1, PARK7, CCDC47, RPL36A-HNRNPH2, RNASEH1, BMPR2, SOCS5, EPOR, RPL22L1, ATP6V1G1, NCOA6, SLC30A5, TIMP2, INSIG1,
SUCO, TPST2, COPA, DENND6B, KYAT1, NRIP1, ASS1, ESR1, DNHD1, PSMD12, SPECC1, MYOF, COL1A1, PRKAR2A, SRSF7, PCDHA11, PCDHA9, SNX17, RTEL1-TNFRSF6B, EPHA2, TMEM64, ZFYVE16, TMEM245, DDR2, CEP164,
MACF1, AMMECR1L, ZNF467, MOSPD2, PLRG1, ANXA5, KDM4C, ELP3, TEX2, EIF3E, PROM2, DIAPH1, COL12A1, SMG1, GANAB, ZNF652, LEMD3, ZFP64, DNMBP, BPTF, FBXO46, NUP188, EIF3B, NAA50, ZNF267,
DCTD, RYR2, SF3A3, EVI5, SESN3, GMPS, UBQLN1, BAZ1B, CDK5RAP1, PCDHA13, B4GALT5, GOLGB1, ENSG00000285505, NDUFS1, GJC1, TBC1D30, NSD2, PCDHA3, SAMD1, DDIT4, DYNC1LI2, RPL13A, SASH1, CSNK2B, POLE2,
SPTAN1, CDC25B, ZNF839, H2AC21, CANX, ARHGAP29, SNUPN, AGPAT2, ALDH6A1, NAV1, CAPRIN1, PTPRJ, APH1A, FBXW7, IPO7, RPLP0, FOXP4, NRBP1, MTR, RANGAP1, FBXO7, PCDHA7, KIF18A, ENSG00000288591, RIMOC1,
AP1G1, FBXO28, ANKRD11, OGA, ARFGEF2, PAFAH1B1, LIN54, KLF12, UBE2R2, ITGB4, PIP4K2A, THOC3, DLGAP5, LMO7, PREPL, DDX21, PCDHA4, TRIO, LMF2, DENND4A, PCDHA6, ENSG00000288894, TET2, RFC1, ATXN2,
RSBN1, IVNS1ABP, LIMCH1, INIP, SLC38A5, SF3B4, WAC, SMC3, THRA, YWHAG, MPI, KIAA0753, CSTF1, UBAP2L, RPS9, PPA1, MPST, OPLAH, RPS8, RPS6KA3, GNA13, MOGS, PRICKLE2, RIOK3, SLC38A2,
MBD6, RAD23B, XRN2, PCDHA5, UBA1, VPS45, PRR14L, PACS1, NFIC, YLPM1, ADNP, WEE1, PSEN1, KIF3C, KIF1C, ACSL1, PPM1F, S100A10, CHD7, TENM3, ELK3, HAT1, DDR1, NCOA3, PHF12,
SMG7, GTF2B, PAPOLA, NFE2L2, FERMT2, MMAB, CEP250, GTF2IRD1, ATOSB, RBBP6, ABL1, BIRC6, SMARCAD1, FST, MAPKAPK2, CD24, PDHA1, SATB2, PTPRF, SYNJ2BP-COX16

Targets supported by HITS-CLIP, PAR-CLIP (19):
NSD1 SON ETFA TMEM267 KDM2A HNRNPH2 QSER1 CCT3 DUSP5 EPRS1 KMT2C DCP1A TNKS ATP1B1 CEBPG MT-ND5 GCN1 YTHDF3 MTA3

Targets supported by HITS-CLIP, qCLASH (2):
- RPS3 (ribosomal protein S3)
- FTL (ferritin light chain)

Targets supported by Luciferase Reporter Assay (1):
ERBB2

Targets supported by PAR-CLIP (195):
FARSA, HERPUD1, PCDHGA5, ZNF3, YTHDF1, YRDC, TRIM28, H2BC4, SLC20A2, ARPC5, UGP2, ATP5F1B, MYC, FOS, MAU2, THAP7, GPATCH11, SLC6A9, TGFBRAP1, PHF10, PHF13, IGSF10, FIGN, SMCR8, POLR1C,
ZNF609, MAML1, ANGEL1, SERPINB6, H2AX, FZD2, TFB1M, SCAMP1, H3C15, ENSG00000260272, MLEC, RNF135, CSNK2A2, KIF26B, STAU1, IMPA2, RTL8B, DCAF8, MDGA2, YPEL3, PDCD4, RASSF3, UTP25, ZNF664, EIF1AD,
RPL5, CYP46A1, ITGA5, TNRC6B, PEX12, TMEM248, PRKAB1, H3C10, RCAN1, ZFP91, RASGRP1, SOWAHC, ZBED5, CSNK1A1, PDE8B, ZNF226, NOP56, SRCAP, MRPS18C, TP53, IARS1, NUCLEOLIN, P2RY1, ZNF638, ZBTB7B,
ATP5F1D, TRIP10, PTGES2, CDC42SE2, KIF23, RTL8A, ZNF700, TMEM65, RPN1, KBTBD2, CCT5, H4C5, PLAGL2, ARSJ, CLTA, HEBP2, CDC42BPA, PUF60, TNPO3, POLR2F, SH3BP4, FAH, PRSS23, PIK3CB, DCTN4,
MANBA, FBXL4, MGAT3, MCAM, SLC48A1, RFC5, SHKBP1, HSPA9, ZWILCH, MLXIP, ZYX, BSG, PMP22, PIH1D1, BARD1, GJA1, TROAP, ZNF385A, UQCRQ, MRC2, PEA15, PSMB6, ZNF557, IGF2BP1, CDK2AP2,
CPNE4, TBL1XR1, FAM222B, SEC23B, MRPS2, LUC7L, HAUS2, CNIH1, TMTC3, NPAS4, ABTB3, PRKCH, PRKCD, ZNF146, SENP3, SORBS3, SPEN, CBX4, ADAM11, CUL7, MT-CO1, TUBB, CIZ1, MLLT6, VCP,
APC, ZNF703, SLAMF7, PGK1, PAFAH1B2, JUN, ZC3HAV1, RBM20, MTUS2, STK35, AHI1, ITSN2, COPS7B, MT-CYB, UBC, PKM, CNOT1, H4C3, RPRM, ZBED3, DIRAS3, HLA-A, HERC1, LGR4, GNAS,
LEPR, LAPTM4A, DOK3, PA2G4, GRINA, UBE3A, IMPDH1, PIGT, RO60, OXA1L, SHMT2, ZNF189, KLHL9, PARD6B, AFAP1, NFAT5, FBXW5, TCF12, DAXX, WWTR1

Targets supported by PAR-CLIP, qCLASH (2):
LSM4, MT-CO3

Targets supported by qCLASH (22):
CLPB, H1-4, SLC35F5, BCL11B, CDC34, ARID5B, E2F8, VPS13B, PRKAG2, APRT, COPG1, SMARCC2, HMGXB3, SELENBP1, MIDN, RPLP1, CAT, SLC25A36, MT-ATP6, POLR3C, NUAK2, EPAS1
